Minor Salivary Gland - Fibroblasts (cell type enriched in tissue)
Homo sapiens, Human Protein Atlas

Genes (129):
ABCB4, ABI3BP, ADGRA2, ANGPTL1, ASPA, ASPN, ATP1B2, BCHE, C1QTNF7, C8orf34, CA5B, CAPN6, CD248, CDHR4, CDON, CFD, CILP, CLEC3B, CMTM5, CNTN1, COL14A1, COL3A1, COL6A6, CPED1, CRHBP,
CRIP1, CXCL12, CYS1, DENND2A, DKK2, DPT, ECM2, EDNRA, ENPP6, ERICH4, F10, FAIM2, FAM180B, FBLN7, FGL2, FNDC1, FOXS1, FREM1, FRZB, GAP43, GFRA3, GLT8D2, GPC3, GSN, GSTM5,
HAS2, HHIP, HMCN2, IGDCC4, IGFBP6, IGSF10, IL17D, INMT, ISLR, ISLR2, ITGA11, ITGA8, ITIH5, KCNA1, KCNA6, KIAA1755, KLHL13, KLHL33, LHX8, LIPC, LMX1A, LRFN5, LRRC15, LRRC17, LRRN4CL,
LSP1, LTBP4, LUM, MFAP4, MMP16, MXRA5, MYOC, NAALAD2, NELL1, NREP, NTM, NTRK2, OAF, OGN, OLFML1, OLFML2A, OMD, OPCML, OSR2, PAMR1, PI16, PLP1, PRKG1, PRR33, PRRT2,
PTGDS, PTGFR, RXRG, S100B, SCARA5, SCN2B, SCN4B, SEMA6D, SERPINI1, SFRP4, SGCD, SLC17A7, SLC25A48, SLC6A2, SLIT3, SPSB4, SSC5D, SSPN, SSTR1, SSUH2, TMEM100, TMEM215, TMEM255A, TNXB, TPPP3,
TSKS, TSPAN11, VSTM4, ZFHX4
